Pathway: Retinol Metabolism
Species: Homo sapiens
Database: SMPDB, Enrichment Map gene sets
Identifier: SMP0000074

Genes (37):
DGAT1, ADH1A, RDH16, PDIA2, CYP3A5, CYP26A1, PPIB, DHRS9, CYP2A6, CYP3A7, LRAT, AWAT1, HSPA5, UGT1A1, DHRS4, HSP90B1, PNPLA4, CYP2A7, CYP3A4, RPE65, RETSAT, ERP29, BCO1, RDH8, RDH12,
PDIA4, SDF2L1, ALDH1A1, HYOU1, CYP2B6, ALDH1A2, RDH11, PDIA6, CYP3A43, DHRS3, DNAJB11, CYP2A13
